Gene set: Potassium
Species: Homo sapiens
Database: Harmonizome dataset dbGAP Gene-Trait Associations
Set type: trait
Association: gene-trait associations curated from genetic association studies
Measurement: genetic association by data aggregation from genome-wide association and other genetic association studies

Genes (35):
SDCBP2 EML5 NATD1 COL23A1 GALNT18 LNX1 GAB1 CYLD FTO THSD7A CDIN1 MSI2 CDYL BRSK2 PBX3 ZBTB16 MATN2 IMPA2 FIP1L1 PRKD1 CDH13 SPACA3 AKAP13 DNAH9 PRKG2
BORCS8 RFXANK BORCS8-MEF2B SLC26A11 SGSH FRMD4B GAPVD1 ADAM19 SLC38A3 ATP1A4
